follicle cell of primary follicle
Mus musculus, Alliance of Genome Resources curated wild-type expression

Identifier: EMAPA:29067
Parent terms: is a ovary follicle cell; part of ovary primary follicle
Aspect: anatomical structure

Genes expressed here (27):
- B4galt2 (UDP-Gal:betaGlcNAc beta 1,4- galactosyltransferase, polypeptide 2): (TS28, RNA in situ) PMID:19539053
- Bbs7 (Bardet-Biedl syndrome 7): (TS28, RNA in situ) PMID:19539053
- Ccm2 (cerebral cavernous malformation 2): (TS28, immunohistochemistry) PMID:26386873
- Cyp19a1 (cytochrome P450, family 19, subfamily a, polypeptide 1): (TS28, RNA in situ) PMID:16003771
- Elavl2 (ELAV like RNA binding protein 2): (TS28, RNA in situ) PMID:19539053
- Figla (folliculogenesis specific basic helix-loop-helix): (TS28, RNA in situ) PMID:11731253
- Folr1 (folate receptor alpha): (TS28, immunohistochemistry) PMID:29034232
- Foxl2 (forkhead box L2): (TS28, RNA in situ) PMID:15059956
- Gata4 (GATA binding protein 4): (TS28, RNA in situ) PMID:9231805; (TS28, immunohistochemistry) PMID:15963769
- Gata6 (GATA binding protein 6): (TS28, RNA in situ) PMID:9231805
- Hoxd1 (homeobox D1): (TS28, RNA in situ) PMID:11731253
- Hsd3b1 (hydroxy-delta-5-steroid dehydrogenase, 3 beta- and steroid delta-isomerase 1): (TS28, immunohistochemistry) PMID:23769843
- Kpna2 (karyopherin subunit alpha 2): (TS28, RNA in situ)
- Lama1 (laminin, alpha 1): (TS28, RNA in situ)
- Lbx2 (ladybird homeobox 2): (TS28, RNA in situ) PMID:20820887
- Nlrp9b (NLR family, pyrin domain containing 9B): (TS28, immunohistochemistry) PMID:32399794
- Npm3 (nucleoplasmin 3): (TS28, RNA in situ) PMID:12714744
- Nr5a1 (nuclear receptor subfamily 5, group A, member 1): (TS27, RNA in situ) PMID:16003771
- Nr5a2 (nuclear receptor subfamily 5, group A, member 2): (TS27, RNA in situ) PMID:16003771; (TS28, RNA in situ) PMID:16003771
- Pdcd10 (programmed cell death 10): (TS28, immunohistochemistry) PMID:26386873; (TS27, immunohistochemistry) PMID:26386873
- Rab23 (RAB23, member RAS oncogene family): (TS28, RNA in situ) PMID:19539053
- Tbp (TATA box binding protein): (TS28, immunohistochemistry) PMID:17641088
- Tnc (tenascin C): (TS28, RNA in situ)
- Unc5c (unc-5 netrin receptor C): (TS28, RNA in situ) PMID:19539053
- Usp9x (ubiquitin specific peptidase 9, X chromosome): (TS28, immunohistochemistry) PMID:14516667
- Wt1 (WT1 transcription factor): (TS28, RNA in situ)
- Zfp69 (zinc finger protein 69): (TS28, RNA in situ) PMID:19539053
